Gene set: LOXL3
Species: Homo sapiens
Database: Enrichr library BioPlex 2017
Set type: proteins that physically interact with the named protein or belong to its complex
Resource: http://bioplex.hms.harvard.edu/

Genes (11):
- VPS26B (VPS26 retromer complex component B)
- RPL23 (ribosomal protein L23)
- EDEM1 (ER degradation enhancing alpha-mannosidase like protein 1)
- HSPA5 (heat shock protein family A (Hsp70) member 5)
- POGLUT2 (protein O-glucosyltransferase 2)
- MSI2 (musashi RNA binding protein 2)
- LTBP1 (latent transforming growth factor beta binding protein 1)
- CLINT1 (clathrin interactor 1)
- MSI1 (musashi RNA binding protein 1)
- SUFU (SUFU negative regulator of hedgehog signaling)
- SENP5 (SUMO specific peptidase 5)
